MAST2 (microtubule associated serine/threonine kinase 2)
Homo sapiens, KEA3, HIPPIE library

Content: binding partners from HIPPIE

Interacting proteins (35):
RASSF1 MXRA7 SLC34A1 SNTB2 YWHAH TPM3 SUMO2 TTN ZNF417 SH3GL2 GCN1 STK36 CDHR2 GAN TK1 IFT172 LATS1 ACTN2 EGFR HSP90AA1 APP RPS27A DYNLL1 SRPK2 SNRPN
YWHAB SLC9A3 TRAF6 PTEN FBXW11 TRAF2 TPM1 HSP90AB1 TPM2 BTRC
